Gene set: mitotic cell cycle, embryonic (GO:0045448)
Species: Drosophila melanogaster
Database: FlyEnrichr library GO Biological Process GeneRIF
Set type: genes linked to the term through PubMed papers that mention both

Genes (16):
Rx, Plp, cnn, Cdk1, CycB3, rod, HP1e, CycA, polo, tll, E2f1, pros, Iswi, CalpA, Sas-4, hb
